# chr8 99536636 99536861

Organism: Homo sapiens
Source: miEAA, miRBase Cluster precursor

microRNAs (2):
- hsa-mir-599
- hsa-mir-875
